# regulation of mitochondrial transcription

Organism: Caenorhabditis elegans
Source: Gene Ontology annotations
Aspect: biological process
Evidence codes: IBA biological aspect of ancestor; IMP mutant phenotype

Any process that modulates the frequency, rate or extent of transcription occurring in the mitochondrion.

Genes annotated directly (3):
- atfs-1 (Stress activated transcription factor atfs-1): involved in, IMP (part of mitochondrial unfolded protein response) PMID:25773600
- C47B2.9 (RNA-binding S4 domain-containing protein): involved in, IBA
- C50F4.12 (Transcription termination factor 3, mitochondrial): involved in, IBA

Identifier: GO:1903108
Synonyms: regulation of transcription from mitochondrial promoter
Parent terms: is a regulation of DNA-templated transcription; is a regulation of mitochondrial gene expression
Regulates: regulates mitochondrial transcription
